Relations of Homo sapiens MAPK8IP1 in curated interaction databases, through Pathway Commons

MAPK8IP1 interacts with AKT1 (BioGRID/HPRD) [PMID 12194869, 15998799, 16343492]; ANK2 (IntAct/BioGRID) [PMID 28514442, 33961781]; ANK3 (IntAct/BioGRID) [PMID 28514442, 33961781]; APP (BIND/IntAct/BioGRID/HPRD) [PMID 11517249, 11724784, 12893827, 12917434, 16301330, 17719230 and 3 more]; ARHGEF28 (HPRD) [PMID 10574993]; BSDC1 (IntAct) [PMID 21915095]; CANX (IntAct) [PMID 18286207]; CUL9 (IntAct) [PMID 21915095]; DUSP16 (BioGRID/HPRD) [PMID 12524447]; EGFR (IntAct/BioGRID) [PMID 16273093]; ERBB2 (IntAct/BioGRID) [PMID 16273093, 31980649]; FAT1 (IntAct) [PMID 16979624]; FEM1B (IntAct/BioGRID) [PMID 28514442, 33961781]; FYN (IntAct) [PMID 31413325]; GNA13 (BioGRID) [PMID 33961781]; HOXC8 (IntAct/BioGRID) [PMID 28514442, 33961781]; ITGB3 (IntAct) [PMID 12606711]; JUN (BioGRID) [PMID 16343492]; KEAP1 (BioGRID) [PMID 33961781]; KLC1 (BioGRID/HPRD) [PMID 11238452, 12893827, 24478353]; LDLRAP1 (IntAct) [PMID 21915095]; LRP1 (BioGRID/HPRD) [PMID 10827173, 20205790]; LRP2 (BioGRID/HPRD) [PMID 10827173, 12508107]; LRP8 (BioGRID) [PMID 10827173, 10827199]; MAP2K3 (BioGRID) [PMID 20173330].
MAPK8IP1 interacts with MAP2K7 (IntAct/BioGRID/HPRD) [PMID 10490659, 16840345, 18286207]; MAP3K10 (BioGRID/HPRD) [PMID 10490659]; MAP3K11 (BioGRID/HPRD) [PMID 10490659, 16456539, 23172226]; MAP3K12 (BioGRID/HPRD) [PMID 10490659]; MAP3K13 (BioGRID/HPRD) [PMID 11726277]; MAP3K7 (IntAct/BioGRID/HPRD) [PMID 16840345, 17709393, 18286207]; MAPK8 (IntAct/BioGRID/HPRD) [PMID 9733513, 11700324, 15998799, 16343492, 16533805, 16840345 and 3 more]; MAPK8IP2 (IntAct/BioGRID/HPRD) [PMID 10490659, 10629060, 28514442, 33961781]; MAPK8IP3 (IntAct/BioGRID/HPRD) [PMID 10629060, 28514442, 33961781]; MAPK9 (IntAct/BioGRID/HPRD) [PMID 9733513, 10490659, 15998799, 28514442, 33961781]; MAPT (BioGRID) [PMID 19491104]; MYO18A (BioGRID) [PMID 33961781]; NEDD4 (BioGRID) [PMID 33961781]; PARK7 (BioGRID) [PMID 18626009]; PAX2 (BioGRID/HPRD) [PMID 11700324]; PPP1R9B (BioGRID) [PMID 33961781]; PRKAG3 (IntAct) [PMID 21915095]; RAB10 (BioGRID) [PMID 24478353]; RASSF8 (IntAct) [PMID 21915095]; RECQL5 (IntAct/BioGRID/HPRD) [PMID 16169070]; RIC3 (IntAct) [PMID 21915095]; RSPH1 (IntAct) [PMID 35914814]; SENP5 (IntAct/BioGRID) [PMID 28514442, 33961781]; SETX (IntAct/BioGRID) [PMID 28514442, 33961781]; SH3RF3 (BioGRID) [PMID 32427938].
MAPK8IP1 interacts with SNCA (HPRD) [PMID 11790792]; SOCS3 (BioGRID) [PMID 18055217]; SPAG9 (IntAct) [PMID 15987681]; TAB1 (IntAct/BioGRID/HPRD) [PMID 18286207]; TIAM1 (BioGRID/HPRD) [PMID 12024021]; TTLL4 (IntAct/BioGRID) [PMID 28514442, 33961781]; TUBB3 (IntAct/BioGRID) [PMID 28514442]; TUBB8 (BioGRID) [PMID 33961781]; VPS26C (IntAct) [PMID 35914814]; VRK2 (IntAct/BioGRID/HPRD) [PMID 18286207].
MAPK8IP1 is in a complex with DCDC2 (CORUM) [PMID 25557784]; MAPK8IP2 (CORUM) [PMID 28638935].